TFCP2 (transcription factor CP2)
Homo sapiens, ChEA3 tissue library, pancreas

Content: genes co-expressed with the factor in samples of this tissue

Co-expressed genes (300):
NFYA, TSLIG3B, ARMH3, CTR9, OSBPL11, RPAP3, EIF2AK1, MTM1, ALKBH8, AIDA, CORO1C, STRN, INTS7, PAK2, PICALM, CNOT6, TRIP4, HNRNPH3, ASXL2, RAB6A, ZBTB2, GSPT1, CHAMP1, CTCF, METTL13,
CASC3, POLR3B, EDC3, TTC27, DIAPH1, RALB, UXS1, YWHAZ, GTF2A1, SMARCAL1, FCHSD2, DCAF1, RP11-438J1.1, PPP3R1, RPA1, RNF20, PARP1, ANKRD40, ACTR2, PITPNB, PRDM10, MTPN, RMI1, NOP14, TRMT1L,
AP3M1, ATG4C, SMC1A, CUL1, MAT2B, DROSHA, ANP32A, GLE1, LARP4, JRKL, PGD, RP11-686D22.7, CDK19, MFAP1, CAP1, NHEJ1, USP32, ARNT, MSN, UBP1, DDX23, TMLHE, DCAF12, SF3A1, RHBDD1,
PIK3CB, PIGCP1, NAP1L1, VAMP7, SCYL2, NCOA5, USP28, LRCH1, YWHAB, BMP2K, CS, METAP1, NUP50, ABCC4, IPO8, DCLRE1B, LEO1, RAG1, AP000275.65, NRDC, RPL23AP42, SWAP70, SEPTIN10, ZNF45, TAF15,
EED, ZNF146, ADPRH, GTF2E1, ZFP69, USP31, RP2, RBM22, GABPA, ACTR3, EXOC6B, RB1, PITPNA, SRP68, CWC22, SRGAP2D, TTLL11, VRK2, RP5-1022E24.6, RNF10, QKI, ZMAT2, TDRKH, RBL1, NUP153,
PUM2, KDM1B, OBI1, TXNDC16, STX6, NEDD1, MSL2, INTS4, TRIM21, SAP130, PREP, ANO6, HMGN4, ZBTB9, SOS1, HEATR6, FCF1P2, CREB1, FTSJ3, VAPB, E2F3, NUCLEOLIN, DCAF17, TWNK, TUBGCP3,
USP10, TASOR, FAM13B, MTNAP1, ITGB1P1, ENOX2, HNRNPUL2-BSCL2, PARP4, EIF4EBP2, STK38, POLDIP3, IPO11, SIN3A, MED1, DCLRE1A, PCBP2, SNRNP200, UTP25, AP2B1, MOB1A, PRUNE1, SENP1, AC093616.4, TBC1D31, SAXO6,
KPNA1, NINJ2, VWA8, ABCB10, NDRG3, MCMBP, SPMIP4, AGPS, METTL4, AMMECR1L, PDS5A, WDR44, HIF1AN, WBP1L, TSLIG3A, L3MBTL3, ATF1, SKA3, NOLC1, HNRNPUL2, B4GALT6, KLRF1, HNRNPA3, NCOA3, ZBTB26,
PCYT1A, OXSR1, HNRNPA2B1, ATE1, RAD18, AC013264.1, FCHO2, AGL, HNRNPA1, ELMO2, RP11-76H14.5, ELOCP9, AB019438.66, RP11-144A16.5, RPS29P28, PRKCQ, BUD13, AC027124.3, RP11-147B8.3, RP11-483E23.5, RP11-536C10.22, USP9YP16, USP9YP23, ZYXP1, CAPRIN1,
MTND4LP25, ZMYM4, BTRC, CYP3A54P, RP11-148O7.2, RP11-296L20.1, RP11-790L1.3, BICRAL, SLC25A15, ABC12-47043100G14.2, AC004866.1, AC005042.1, AC006499.9, AC007322.5, AC008622.1, AC008641.1, AC010518.2, AC010518.3, AC011380.1, AC012363.1, AC016734.1, AC018902.1, AC022210.1, AC026449.1, AC055866.1,
AC063956.1, AC063956.2, AC069499.1, AC073130.2, AC087499.8, AC087651.1, AC091304.1, AC104581.1, AC105009.1, AC126407.1, AC127391.3, AF196972.10, AL049872.1, AL133475.1, AL138751.1, AL158839.1, AL162426.1, AL356135.1, AP001888.1, CH17-184J24.2, CH17-184J24.3, CH17-184J24.4, CH17-184J24.5, CH17-220P3.1, CH17-220P3.2,
CH17-220P3.3, CR759815.1, CR847794.1, CT476828.1, CT476828.10, CT476828.12, CT476828.13, CT476828.14, CT476828.15, CT476828.16, CT476828.17, CT476828.18, CT476828.19, CT476828.2, CT476828.23, CT476828.24, CT476828.25, CT476828.3, CT476828.4, CT476828.6, CT476828.7, CT476828.8, CT476828.9, CTD-2031P19.4, CTD-3216D2.4
